Therapeutic Target Database, literature-reported target

Drugs by highest clinical status
Investigative: Diazaborines (inhibitor)

Function: Identified as the FabI protein, which is the target of a group of antibacterial compounds, the diazaborines.
Class: CH-CH donor oxidoreductase
Synonyms: NADH-dependent enoyl-ACP reductase 2; Enoyl-[acyl-carrier-protein] reductase [NADH] 2
Gene: Bact fabI2
Target: Bacterial NADH-dependent enoyl-ACP reductase 2 (Bact fabI2)
